# Myeloid cells, Skin

Organism: Homo sapiens
Source: singleCellBase
Tissue: Skin

Markers, PMID 30388455 (24):
CCR7, CD1A, CD1B, CD1C, CD207, CD209, CD4, CD40, CD80, CD83, CD86, CMKLR1, HLA-DOA, HLA-DOB, HLA-DRA, HLA-DRB1, HLA-DRB5, HLA-DRB6, ITGA4, ITGAM, ITGAX, LY75, NRP1, PDCD1LG2

Markers, PMID 29080679 (1):
- AIF1 (allograft inflammatory factor 1)

Markers, PMID 29080679 (4):
AIF1 CD1C HLA-DRB IL1B

Markers, PMID 29230012 (5):
- CD14 (CD14 molecule)
- FCGR3A (Fc gamma receptor IIIa)
- CSF1R (colony stimulating factor 1 receptor)
- CD163 (CD163 molecule)
- CD68 (CD68 molecule)

Markers, PMID 31836271 (25):
- AIF1 (allograft inflammatory factor 1)
- C1QA (complement C1q A chain)
- CCL3 (C-C motif chemokine ligand 3)
- CCL3L3 (C-C motif chemokine ligand 3 like 3)
- CCL4 (C-C motif chemokine ligand 4)
- CCL4L2 (C-C motif chemokine ligand 4 like 2)
- CD74 (CD74 molecule)
- CXCL3 (C-X-C motif chemokine ligand 3)
- CXCL8 (C-X-C motif chemokine ligand 8)
- FCER1A (Fc epsilon receptor Ia)
- G0S2 (G0/G1 switch 2)
- GPR183 (G protein-coupled receptor 183)
- HLA-DPA1 (major histocompatibility complex, class II, DP alpha 1)
- HLA-DPB1 (major histocompatibility complex, class II, DP beta 1)
- HLA-DQA1 (major histocompatibility complex, class II, DQ alpha 1)
- HLA-DQB1 (major histocompatibility complex, class II, DQ beta 1)
- HLA-DRA (major histocompatibility complex, class II, DR alpha)
- HLA-DRB1 (major histocompatibility complex, class II, DR beta 1)
- IL1B (interleukin 1 beta)
- INSIG1 (insulin induced gene 1)
- LYZ (lysozyme)
- PLAUR (plasminogen activator, urokinase receptor)
- RNASE1 (ribonuclease A family member 1, pancreatic)
- SRGN (serglycin)
- TYROBP (transmembrane immune signaling adaptor TYROBP)

Markers, PMID 31836271 (7):
CD14 CD209 CD68 CSF1R HLA-DQA2 ITGAM ITGAX

Subtypes: Myeloid-derived suppressor cells (mdsc); Macrophages_dendritic cells; Macrophages_monocytes; Macrophages/dendritic cells
Papers: A Cancer Cell Program Promotes T Cell Exclusion and Resistance to Checkpoint Blockade | SFRP2/DPP4 and FMO1/LSP1 Define Major Fibroblast Populations in Human Skin | Estimation of immune cell content in tumour tissue using single-cell RNA-seq data | Transcriptome landscape of myeloid cells in Human skin reveals diversity, rare populations and putative DC progenitors
